GO term: positive regulation of small intestine smooth muscle contraction
Species: Homo sapiens
Database: Gene Ontology annotations
Description: Any process that activates or increases the frequency, rate or extent of small intestine smooth muscle contraction.
Identifier: GO:1904349
Synonyms: up regulation of small intestine smooth muscle contraction; up-regulation of small intestine smooth muscle contraction; upregulation of small intestine smooth muscle contraction
Parent terms: is a positive regulation of gastro-intestinal system smooth muscle contraction; is a regulation of small intestine smooth muscle contraction
Regulates: positively regulates small intestine smooth muscle contraction
Aspect: biological process
Evidence codes: IEA electronic annotation

Genes annotated directly (3):
- GHRL (ghrelin and obestatin prepropeptide): involved in, IEA
- GHSR (growth hormone secretagogue receptor): involved in, IEA
- KIT (KIT proto-oncogene, receptor tyrosine kinase): involved in, IEA
